PMC5287109-supp Gad.290940.116 Supplemental Table 1.xlsx-DMEM V MEM72 DMEM down-TargetID
Homo sapiens, Enrichr library Rummagene signatures

Study: PMC5287109
Set type: gene sets mined from supplementary tables of open-access papers
Resource: https://rummagene.com/

Labelled down (1142):
AAK1 ABCF2 ABCF2-H2BK1 ABHD12 ABHD4 ABHD8 ABLIM1 ABRAXAS2 ACER3 ACP1 ACTA1 ACVR2A ACYP2 ADAP2 ADGRL1 ADM2 AFAP1L2 AFTPH AGPAT5 AHI1 AHR AKAP17A AKAP17BP AKAP8L AKIRIN2
ALAS1 ALCAM ALDH1L2 ALG11 ALG2 ALKBH1 ALKBH8 AMH AMY1A AMY1B AMY1C AMY2A AMY2B ANGPTL4 ANKHD1 ANKHD1-EIF4EBP3 ANKRA2 ANKRD10 ANKRD12 ANKRD24 ANTXR2 ANXA1 ANXA11 ANXA2 ANXA2P2
AOC2 APOM APPBP2 ARF4 ARHGAP23 ARHGEF1 ARHGEF2 ARID3B ARID4A ARID4B ARL13B ARL3 ARL5B ARL8B ARMCX3 ARMCX6 ARRDC2 ARRDC3 ARRDC4 ARSK ASB6 ASNS ASS1 ATF3 ATF4
ATG12 ATG16L1 ATP1B1 ATP6V0A2 ATP6V1E2 ATRN ATXN1 ATXN2L AVPR2 BBC3 BBS7 BCCIP BCL2L10 BCL3 BCL6 BDNF BEND7 BEST1 BET1 BEX1 BEX2 BEX4 BIK BIRC2 BMF
BPGM BRF2 BRSK1 BRWD1 BSPH1 BTG1 BTN2A1 BTN2A2 BTN2A3P BUD31 CA11 CACNA1H CACNA1S CADM1 CADM4 CALCOCO2 CALN1 CAMK2N1 CARS1 CASZ1 CAVIN1 CBLB CBS CBX4 CBX7
CCDC28A CCL28 CCN1 CCNB1IP1 CCND1 CCND2 CCNT1 CCPG1 CCSER2 CD24 CD47 CD55 CD96 CDC14B CDC14C CDC42SE2 CDH19 CDK11A CDK11B CDK7 CDKL3 CDKN1A CDKN2A CDKN2AIP CDKN2B
CDKN2C CDR2 CDR2L CDS1 CEBPB CEBPG CEL CELF6 CELSR3 CENPV CERS5 CFH CHCHD7 CHIC2 CHKA CHMP4B CHMP4BP1 CIDEC CIRSR CITED2 CLCF1 CLDN1 CLDN15 CLGN CLIC4
CLIP4 CLK1 CLRN1 CMKLR2 CNBP CNOT10 CNOT6 COG3 COL4A5 COL7A1 COQ10B COX11 COX19 CPD CPE CPEB3 CPEB4 CRBN CREG1 CRTAC1 CRTC2 CRY1 CRY2 CRYBB2 CSNK1G3
CSNK2A2 CSRNP1 CSRNP2 CST7 CSTF1 CSTF3 CTDSP2 CTH CTNNA1 CTRB1 CTRB2 CUTA CUX1 CWF19L1 CXADR CXCL16 CYB561D1 CYB5D1 CYFIP2 CYP4F11 CYP4F12 CYP4F2 DACH1 DAGLB DBT
DCAF10 DCAF7 DCP1A DCUN1D3 DDAH1 DDIT3 DDIT4 DDR2 DDX39A DDX43 DDX52 DEDD2 DEFB1 DENND4C DENND5B DGKD DGUOK DHDH DHRS2 DIS3 DKK1 DLC1 DLG5 DLX1 DMPK
DMWD DNAJB2 DNAJB6 DNAJB9 DNAJC25 DNAJC25-GNG10 DNAJC27 DNAL4 DNHD1 DOCK3 DPF2 DPP8 DRAM1 DRAM2 DRG1 DUSP1 DUSP5 DYNLT2B DYRK1A DYRK3 DYRK4 EAF1 EAPP ECE2 EEF1A2
EFNA1 EFNB2 EGR1 EGR2 EGR3 EID2 EIF1 EIF1AD EIF1B EIF4A2 EIF4E3 EIF5A2 ELMOD1 ELOB ELOVL4 ELP4 ENTPD3 EP300 EPAS1 EPB41L4A EPHX4 EPRS1 ERRFI1 ESPNL ESS2
ETS2 EXOC8 EXOSC1 EZR FAM135A FAM167A FAM168B FAM174A FAM24A FAM24B FAT1 FBXL18 FBXO11 FBXO15 FBXO28 FBXO8 FCMR FES FGF9 FGFR3 FICD FLNB FLVCR2 FNBP4 FNIP1
FOSB FOSL1 FOSL2 FOXC1 FOXO1 FOXO3 FRRS1 FSCN1 FYTTD1 FZD3 FZD6 G3BP2 GABARAPL1 GABARAPL3 GABPB1 GAD1 GADD45A GADD45B GALR2 GATAD1 GBE1 GDE1 GDF15 GEM GFPT1
GGNBP2 GGPS1 GJC2 GKAP1 GLCCI1 GLS GMEB1 GNAI1 GNAT2 GNG11 GNL3 GOLGB1 GOLT1B GOSR1 GOT1 GPC6 GPN2 GPRC5A GPT2 GRB10 GRB2 GRM2 GSTM3 GSTO2 GTF2B
GTF2F1 GULP1 GYG1 H1-0 H1-2 H2AC18 H2AC19 H2AC20 H2AC25 H2AC4 H2AC8 H2BC13 H2BC5 H3-3A H3-5 H4C1 H4C11 H4C12 H4C13 H4C14 H4C15 H4C16 H4C2 H4C3 H4C4
H4C5 H4C6 H4C8 H4C9 HAS3 HAX1 HBEGF HCCS HERPUD1 HIF1A HINFP HIVEP1 HMGCS1 HNRNPDL HNRNPH1 HNRNPH3 HOXC6 HSPA13 HSPA5 HYCC2 IARS1 IDH1 IER2 IFIH1 IFRD1
IFT20 IFT22 IGFBP3 IGFBPL1 IGFLR1 IGSF5 IK IKZF3 IL21R IL24 IMMP1L INHBB INHBE INPP1 INSIG1 INTS2 IQCB1 IRF1 IRF2BP2 IRF5 IRS1 IRX4 ISCA1 ITGB2 ITPRIP
JADE1 JAGN1 JMJD1C JMJD6 JMY JPH2 JPT1 JUN JUP KATNAL2 KBTBD11 KCND1 KCNG1 KCNH8 KCNJ2 KCNK12 KCTD10 KCTD13 KCTD5 KDM5B KHDC4 KHNYN KIAA1191 KIF21A KIZ
KLF10 KLF11 KLF12 KLF4 KLF5 KLF6 KLF9 KLHDC10 KLHL2 KLHL21 KLHL24 KLHL28 KLHL3 KLK6 KRT10 KRT80 KRT81 KRT86 LACTB2 LAMB3 LARP1B LARP6 LATS2 LBH LCLAT1
LCP1 LDLR LEAP2 LEMD1 LEMD2 LEMD3 LETMD1 LGALS7 LGALS7B LGALS8 LHX3 LHX8 LIAS LIMCH1 LIN37 LIN7B LMAN1 LMTK1 LPAR6 LRBA LRRC1 LRRC23 LRRC37A LRRC37A2 LRRC37A3
LRRC37B LSM8 LSP1 LTN1 LTO1 LY6G5C LYRM1 LZTFL1 MAFF MAGOH MAP1B MAP1LC3B MAP1LC3B2 MAP2K3 MAP3K14 MAP3K20 MAP3K3 MAP4 MAPKAPK2 MATR3 MAU2 MBNL2 MCFD2 MCL1 MCOLN3
MCPH1 MED10 MED29 MEF2A MEF2D MEIG1 MESP1 METTL2A METTL2B MEX3A MEX3B MFSD6 MICA MICB MID1IP1 MIDN MIEF1 MKLN1 MKNK2 MMP23B MMP25 MNAT1 MOSPD1 MPZL1 MRFAP1
MRFAP1L1 MRPL21 MRPL43 MRPS21 MRPS22 MRPS31 MSC MSMO1 MSX2 MTF1 MTHFD2 MTHFD2L MTMR11 MTMR9 MTO1 MTRF1 MTX3 MX1 MX2 MXD1 MYOF N4BP2L2 NAMPT NAPB NCEH1
NCOA3 NCOA7 NDRG1 NEDD4 NFAT5 NFIL3 NGDN NGRN NIPA1 NIPBL NKAP NKX3-1 NME7 NMNAT2 NNMT NOL9 NPC1L1 NPFFR2 NPTX1 NPTX2 NPY5R NR1D2 NR2F1 NR3C2 NRIP3
NRP1 NUAK1 NUB1 NUFIP1 NUFIP2 NUP58 NUPR1 OGFOD1 ORMDL1 OSBP OSBPL10 OSBPL6 OSGIN2 OTUD1 OVGP1 PABPC5 PALD1 PANX2 PAQR3 PARD6A PARP14 PARP6 PCF11 PCGF2 PCGF6
PCK2 PCMTD1 PCMTD2 PDE4D PDE6G PDRG1 PDX1 PDXK PELI1 PER2 PGM2L1 PGS1 PHF2 PHF21A PHF21B PHF5A PHGDH PHLDA1 PHLDA2 PIM3 PINX1 PIP4P1 PKD1 PKN1 PKNOX1
PLA2G10 PLA2G4C PLAC8L1 PLD3 PLD6 PLEKHA3 PLEKHH2 PLPBP PLPP3 PLRG1 PLS1 PMAIP1 PMEPA1 PNRC2 POFUT2 POLR1B POLR1H POLR2A POLR3A POLR3F POU2F1 POU4F1 PPBP PPIA PPP1R13B
PPP1R15A PPP1R16A PPP1R18 PPP1R9A PPP2R2A PPP2R2C PPP3R1 PREPL PRICKLE2 PRKAB1 PRKAB2 PRKAR1A PRNP PRPF3 PRPF6 PRPH PRSS53 PSAT1 PSMA7 PSPC1 PTPDC1 PTPN2 PTPRN PUM1 PYCR1
RAB18 RAB21 RAB22A RAB31 RAB33B RAB3GAP2 RAB5A RAB6B RAB7B RABGGTB RABL3 RAE1 RANBP6 RAPH1 RARA RASD1 RASGRP1 RASSF1 RASSF2 RASSF5 RB1 RBBP5 RBM12B RBM18 RBM27
RBM4 RBM42 RCAN1 RCAN2 RDH10 REEP1 REEP2 REG3G RELB REPS2 RFK RFPL1 RFPL2 RFPL3 RFPL4A RFPL4AL1 RGS2 RHBDD2 RHOB RILPL2 RIOK3 RLF RNF103 RNF114 RNF167
RNF180 RNF41 RNF6 RP2 RP9 RPAP2 RPF2 RPL17 RPL28 RPL37 RPL9 RPRD1A RPRD2 RPS19BP1 RRAGB RRAS2 RRM2B RRN3 RRN3P2 RSBN1 RSF1 RSL24D1 RTN3 RUNDC3B RUNX1
RWDD1 RYBP S100A13 S100A16 SACK1F SALL1 SAP18 SAP30BP SAT2 SATL1 SAV1 SBDS SBK1 SC5D SCAND1 SCG5 SCNM1 SCRG1 SDC2 SDC4 SEC13 SEC24A SEC24D SEC61A2 SEH1L
SEL1L3 SELENOK SEMA6B SERF2 SERP1 SERPINB8 SERTAD1 SETD5 SETX SF3A1 SGF29 SGTA SGTB SH3GL2 SHBG SHISAL1 SIKE1 SIPA1L3 SIRT1 SIRT4 SIX4 SKP1 SLC1A5 SLC22A23 SLC22A5
SLC25A24 SLC25A3 SLC25A36 SLC25A38 SLC2A14 SLC2A3 SLC30A3 SLC30A5 SLC31A1 SLC38A2 SLC38A9 SLC3A2 SLC44A3 SLC45A4 SLC5A10 SLC7A11 SLC7A9 SLC8A2 SLC9A8 SLCO3A1 SLFN5 SLIT2 SLTM SLU7 SMAP1
SMG1 SMOX SNIP1 SNRNP200 SNRNP40 SNRPD3 SNRPN SNURF SNX16 SNX22 SNX6 SOCS2 SON SORCS1 SOST SOX8 SP2 SPAST SPATA31A1 SPATA31A3 SPATA31A5 SPATA31A6 SPATA31A7 SPATA31C1 SPATA31C2
SPATA31E1 SPATA7 SPHK1 SPINK1 SPOCD1 SPOCK1 SPRN SPRR1A SPRR2A SPRR2B SPRR2D SPRR2E SPRR2F SPRR2G SPRY4 SPTLC1 SPTY2D1 SRP54 SRSF8 STIM1 STK26 STK38 STK40 STRBP STRC
STRCP1 STYXL1 SUPT20H SUPT4H1 SUPT5H SV2B SYF2 SYP SYT11 TAF12 TAF13 TANK TAPT1 TBC1D20 TBCC TBL1XR1 TCEA1 TCERG1L TDG TEF TFB2M TGIF1 THUMPD2 TICAM2 TIPARP
TJP1 TLCD4 TLE2 TMEM154 TMEM158 TMEM167B TMEM170B TMEM185A TMEM209 TMEM217 TMEM217B TMEM222 TMEM39A TMEM41B TMEM79 TMEM89 TMEM91 TMEM97 TMF1 TNC TNFRSF10A TNFRSF10B TNFRSF10C TNFRSF10D TNFRSF12A
TNFSF13B TNPO1 TNRC6A TOX2 TP53BP2 TP53INP2 TP53RK TPD52L2 TPRG1L TRAPPC10 TRAPPC2 TRAPPC6B TRIAP1 TRIB3 TRIM23 TRIM25 TRIM38 TRIM39 TRIM50 TRIM56 TRIM8 TRIM9 TRMT10B TRMT13 TRMU
TRPM8 TRUB1 TSC22D1 TSC22D3 TSN TSPAN13 TSPYL1 TSPYL2 TSPYL6 TTC13 TTC14 TTC32 TTC33 TTLL3 TTYH1 TUBA4A TUBB2B TUBE1 TUG1 TVP23B TVP23C TVP23C-CDRT4 TXNIP TXNL4B TXNRD1
TYW1 TYW1B UBA52 UBC UBE2A UBE2D2 UBE2H UBE2L3 UBE2L5 UBE2W UBR4 UBXN2B UBXN7 UFD1 UFM1 UGT1A3 UGT1A4 UGT1A5 UHRF2 ULBP1 ULBP2 ULBP3 UPK1A UPP1 UQCC1
UQCRB USP33 USP36 UTP14A UTP14C UTY UXT VAMP2 VEGFA VEZF1 VHL VPREB3 VPS13B VPS37D VPS45 VPS4B WAPL WARS1 WBP1 WDR20 WDR35 WDR37 WDR45B WDR47 WDR73
WHAMM WHR1 WIPI2 WNK4 WTAP XBP1 XPOT YARS1 YIPF1 YIPF5 YIPF6 YJU2B YOD1 YPEL4 YPEL5 YRDC YTHDC1 ZBTB20 ZBTB21 ZBTB34 ZBTB7A ZBTB8A ZCCHC8 ZDHHC11 ZDHHC11B
ZDHHC18 ZFAND2A ZFAND3 ZFP36 ZFP36L1 ZFPL1 ZHX2 ZIC2 ZMAT5 ZMYM2 ZMYM5 ZNF117 ZNF143 ZNF182 ZNF213 ZNF365 ZNF426 ZNF473 ZNF490 ZNF585A ZNF585B ZNF595 ZNF622 ZNF644 ZNF708
ZNF716 ZNF718 ZNF726 ZNF728 ZNF732 ZNF770 ZNF777 ZNF791 ZNF800 ZNF830 ZNF880 ZNF90 ZRSR2 ZRSR2P1 ZSWIM4 ZSWIM6 ZYX
